Organism: Homo sapiens
Source: Alliance of Genome Resources disease annotations
Evidence codes: IEA electronic annotation

Associated genes (2):
- VIPAS39 (VPS33B interacting protein, apical-basolateral polarity regulator, spe-39 homolog): implicated via orthology, IEA based on Vipas39 (Mmu), Vps16B (Dme)
- VPS33B (VPS33B late endosome and lysosome associated): implicated via orthology, IEA based on Vps33B (Dme), Vps33b (Mmu), vps-33.2 (Cel)

Disease: ARC syndrome
A syndrome that is characterized by congenital joint contractures, renal tubular dysfunction, cholestasis, severe failure to thrive, ichthyosis and a defect in platelet alpha-granule biogenesis and that has material basis in homozygous or compound heterozygous mutation in the VPS33B gene or homozygous or compound heterozygous mutation in the VIPAR gene on chromosome 14q24.3.
Identifier: DOID:0050763
Synonyms: ARCS; arthrogryposis multiplex congenita, renal dysfunction, and cholestasis; arthrogryposis, renal dysfunction, and cholestasis; Arthrogryposis, renal dysfunction and cholestasis (ARC) syndrome; ARTHROGRYPOSIS, RENAL DYSFUNCTION, AND CHOLESTASIS SYNDROME; arthrogryposis-renal dysfunction-cholestasis
Parent terms: is a autosomal recessive disease; is a arthrogryposis multiplex congenita; is a kidney failure; is a cholestasis; is a syndrome
Child terms with annotated genes: arthrogryposis, renal dysfunction, and cholestasis 1 (1); arthrogryposis, renal dysfunction, and cholestasis 2 (1)
